GO term: phosphatidylinositol-3-phosphate phosphatase activity
Species: Saccharomyces cerevisiae S288C
Database: Gene Ontology annotations
Description: Catalysis of the reaction: 1-phosphatidyl-1D-myo-inositol 3-phosphate + H2O = 1-phosphatidyl-1D-myo-inositol + phosphate.
Identifier: GO:0004438
Synonyms: phosphatidylinositol-3-phosphatase activity
Parent terms: is a phosphatidylinositol monophosphate phosphatase activity
Aspect: molecular function
Evidence codes: IBA biological aspect of ancestor; IDA direct assay; IEA electronic annotation; IMP mutant phenotype; RCA reviewed computational analysis

Genes annotated directly (4):
- INP52 (phosphatidylinositol-3-/phosphoinositide 5-phosphatase INP52): enables, IDA PMID:10224048; RCA (part of phosphatidylinositol phosphate biosynthetic process; occurs in cytosol; has input water; has input 1-phosphatidyl-1D-myo-inositol 3-phosphate; has output hydrogenphosphate)
- INP53 (phosphatidylinositol-3-/phosphoinositide 5-phosphatase INP53): enables, IDA PMID:10224048; RCA (part of phosphatidylinositol phosphate biosynthetic process; occurs in cytosol; has input water; has input 1-phosphatidyl-1D-myo-inositol 3-phosphate; has output hydrogenphosphate)
- SAC1 (phosphatidylinositol-3-phosphatase SAC1): enables, IDA PMID:10625610; IEA; RCA (part of phosphatidylinositol phosphate biosynthetic process; occurs in cytosol; has input water; has input 1-phosphatidyl-1D-myo-inositol 3-phosphate; has output hydrogenphosphate)
- YMR1 (phosphatidylinositol-3-phosphatase YMR1): enables, IMP PMID:10900271; IMP PMID:15169871; IEA; IBA; 1 more
